Transcription factor: OVOL3 (ovo like zinc finger 3)
Species: Homo sapiens
Database: ChEA3 tissue library, innate immunity
Content: genes co-expressed with the factor in samples of this tissue

Co-expressed genes (300):
TRIM64, GHC-602D8.2, HSFY3P, IRS4, TEKT1, COX11P1, MYH2, UCP1, ANKRD26P1, AP000648.6, NPIPB7, OIT3, ZKSCAN8P2, KRT8P11, PCDH19, SOST, KRT18P17, HOXC13, MAGEA6, AC017104.4, OLFM5P, PLA2G12B, POU1F1, WASHC2A, FNDC7,
IL31, TRIM75, RPSAP44, RP11-358N4.6, MRPS31P2, DNAJA1P6, RP11-313I2.7, WASHC2C, SNAPC1, RPL23AP80, EVPLL, TRIM64EP, GET4, HNRNPCP1, TNFRSF10D, BHLHA15, PTP4A2P1, METTL21C, NPY1R, MYH1, CEP162, NAALAD2, HSD11B2, CTD-2666L21.1, SRD5A2,
RP11-407N17.2, TPRX2, AQP10, CTB-134H23.2, ANKRD31, SLC25A52, SSXP10, LGR5, RPS15AP36, RP11-35N6.6, MORF4L1P4, RP11-104H15.12, TPTE2, GRIN2C, WNT11, CDY18P, HMGB1P20, TUFT1, ERAS, OOSP1, GOLGA6A, GOLGA6B, BAAT, ESX1, PIWIL2,
AMPD1, ELOVL4, MYH4, AC226150.3, SLC25A20P1, RP11-50D9.4, YTHDF3, IMPG1, PYY, SOCS5P3, RP11-2C24.5, CREBRF, AP001331.1, GAST, ALX1, ATF4P3, DADB-110M10.7, XXBAC-BPG32J3.19, OR2E1P, TGM4, NUTM2F, AC010731.4, CYP2U1, CFAP20, C2orf66,
PCF11, ODF4, SEPTIN14P12, DNAJA1, GPRC5C, CDKL4, LATS2, SNX16, SPDYA, CFAP53, AC018804.6, AFF4, RRAGC, VDAC2P4, TTC41P, RP11-849F2.7, GAGE10, BEST2, RNASEH1P1, HSPA4, RP11-326L17.1, OR5AU1, YTHDF1, AC006486.9, WIF1,
RP11-131O15.2, KRTAP5-1, BSPH1, SIRT4, OR6E1P, PPM1D, HSPH1, CAMSAP3, LIN52, KLHL15, CTRB2, KRT19P3, DLX2, PAPOLB, RP11-69M1.4, SNIP1, CUL3, IQCJ-SCHIP1, NPIPB6, TINCR, MAP3K19, CFAP210, STAG1, OPALIN, MRPS15P1,
POLR2A, C1orf116, ATP6V1C1, DAMA-236L13.19, GAL3ST1, FGF18, VN1R90P, RP11-241I20.4, RP11-296L22.7, THAP1, FGF2, PKD1L3, ALKAL1, SLC25A31, ATF4P4, GRTP1, GJC2, GDF9, NOAZFP, JPH1, HSP90AB2P, ZBTB11, ZNF721, ENTPD3, RP11-730A19.7,
LNP1, BTN1A1, INTS2, OVGP1, PLK5, GUCY2C, ADAMTS20, IKZF5, HAO2, TMPRSS9, PWWP3B, MAGEB17, RMND5A, RP11-407N17.3, VN1R13P, C20orf202, BPTF, MEX3C, SUPV3L1, LMTK2, SPPL3, UBQLNL, TBCAP3, LVRN, CTD-2278I10.6,
RP11-128A6.3, RP4-791K14.2, FOXJ1, OR7E122P, VXN, TLX2, KCTD8, RRN3, HSPA6, NPIPB9, RP11-11A9.1, ARL5AP3, RP11-857B24.2, TIGD3, CCDC144NL, BEND3P3, RIOK3, PUM1, EDA2R, RP11-428P16.2, ZBTB2, VSX2, SOX3, ZNF322, EIF3A,
DNAH10, RNFT1P3, RP11-29H23.5, IL25, TAF3, HOOK1, AC073052.1, CLDN2, NPAS4, FNIP1, RAI2, HRK, CEP85L, HELQ, TUBB8, KLHL24, SIRT1, NPPC, PLK2, GPR62, PCDHAC1, TTC36, PLD6, ZC3H18, ZNF211,
S100A14, DNAJC27, RSRC2, TRIM55, CRY1, B3GNT4, GLYR1, CNTF, HNRNPM, RSPH4A, SAGE4P, NR2E1, GARIN1A, PSPC1, RP11-564C4.4, RAB21, BCRP3, ZKSCAN8P1, PDZD2, NPM1P39, ATG14, GABRR2, PP2D1, SBNO1, RP13-33H18.1,
TACR3, ARSH, YTHDC1, KRT18P4, FOXD4, MKRN3, NLRP9, OR52B6, HPX, AC011530.4, CHKA, METAP2, TRIAP1, SPART, FAM222A, FGF21, PARD6G, EFNA2, CIART, LRRC66, SDE2, FOXD1, KRT18P21, PCDH11Y, SPACA4
